# p27

Organism: Homo sapiens
Source: Harmonizome dataset GeneRIF Biological Term Annotations
Set type: biological term
Association: gene-biological term associations from literature-supported statements describing functions of genes
Measurement: association by literature curation

Genes (149):
ABCA4, ABL1, ADAM17, AKT1, AR, ATOH1, BAG3, BAX, BCL2, BCL2L1, BCR, BIRC5, BMP4, BPIFA1, CAMK1, CAMK2A, CAMK2G, CAMK2N1, CAND1, CASP3, CCNA2, CCNB1, CCND1, CCND2, CCND3,
CCNE1, CCNK, CDC25A, CDC25C, CDC6, CDK1, CDK16, CDK2, CDK4, CDK6, CDKN1A, CDKN1B, CDKN1C, CDKN2A, CDKN2B, CDKN2C, CDKN2D, CFLAR, CHEK2, CIT, CKS1B, CMA1, COPS5, CTSB, CUL1,
CUL4A, DCLRE1C, DCTN6, DYRK1B, E2F1, EGFR, EIF3A, ERBB2, ETS1, FBXL12, FOXD1, FOXM1, FOXO3, FUBP1, GSK3B, HGF, HRAS, HSPG2, ID3, IFI27, IGF1R, ING4, ITGB2, JUN, KIT,
LGALS3, MAD2L1, MAP4K1, MDM2, MEN1, MIR181A1, MIR181A2, MIR181B1, MIR21, MIR221, MIR222, MIR25, MKI67, MRS2, MSRB3, MTOR, MUC2, MX1, MYC, NFKB1, NRAS, OLIG2, PCNA, PFKFB3, PFN1,
PGR, PLAU, PLAUR, PLK1, POGLUT1, PPARD, PPM1H, PPP2R5C, PRMT6, PSMD9, PTEN, PTGS2, PTK6, PTPN11, PUF60, RALBP1, RB1, RBL1, RCHY1, REST, RHEB, RHOA, RNF123, RNF41, RUNX3,
SERPINB4, SF3B1, SFN, SKP1, SKP2, SMAD4, SP1, SPDYA, SPRY1, STAT3, STAT6, STMN1, TGFB1, TNFSF10, TP53, TRERF1, TRIM21, TSC1, TSC2, UQCC1, USP37, YWHAG, YY1, ZNRD2
